Disease: malignant peripheral nerve sheath tumor
Species: Homo sapiens
Database: Rat Genome Database disease ontology annotations
Identifier: DOID:5940
Synonyms: malignant neoplasm of the peripheral nerve sheath; malignant peripheral nerve sheath tumors
Parent terms: is a peripheral nerve sheath neoplasm; is a peripheral nerve schwannoma
Evidence codes: IAGP association of genotype and phenotype

Genes annotated directly (7):
- CTNNB1 (catenin beta 1): IAGP from ClinVar PMID:15579438
- KDM4B (lysine demethylase 4B): IAGP PMID:21785329
- NF1 (neurofibromin 1): IAGP from ClinVar PMID:25240281
- NRAS (NRAS proto-oncogene, GTPase): IAGP from ClinVar PMID:10821536
- POT1 (protection of telomeres 1): IAGP from ClinVar PMID:25741868
- SUZ12 (SUZ12 polycomb repressive complex 2 subunit): IAGP from ClinVar PMID:25119042
- TP53 (tumor protein p53): IAGP from ClinVar PMID:11285227
